# CTCF_kidney_mm9_1 (part 2 of 2)

Organism: Mus musculus (genes given as human orthologs)
Source: Harmonizome dataset ENCODE Transcription Factor Binding Site Profiles
Set type: transcription factor binding site profile
Association: gene-transcription factor binding site profile associations by binding of transcription factor near transcription start site of gene in cell line
Measurement: transcription factor DNA-binding by ChIP-seq

Genes, continued:
MIR5100, MIR615, MIR718, MIR759, MIR760, MIR762, MIR92B, MIS18BP1, MISO1, MISP, MIX23, MKRN2, MLF2, MLH3, MLLT1, MLLT6, MLST8, MLXIPL, MMAA, MME, MMGT1, MMP14, MMP15, MMP16, MMP17,
MMS19, MN1, MND1, MNS1, MNT, MNX1, MOB3B, MOCS1, MOGS, MORC4, MORF4L1, MORF4L2, MORN2, MORN3, MPC1, MPC2, MPDU1, MPND, MPP2, MPP3, MPP7, MPPED2, MRAP, MRAP2, MREG,
MRGBP, MRGPRE, MRM1, MRM2, MRPL11, MRPL17, MRPL20, MRPL23, MRPL33, MRPL34, MRPL38, MRPL39, MRPL4, MRPL40, MRPL44, MRPL45, MRPL50, MRPL51, MRPL53, MRPL9, MRPS12, MRPS14, MRPS16, MRPS18B, MRPS2,
MRPS23, MRPS25, MRPS26, MRPS28, MRPS33, MRPS6, MS4A10, MSANTD1, MSH3, MSH4, MSL1, MSL3, MSL3B, MSRA, MSRB1, MSRB2, MST1R, MTARC1, MTARC2, MTCL1, MTCL2, MTCP1, MTDH, MTERF1, MTERF2,
MTF1, MTFMT, MTFP1, MTHFD1L, MTHFD2, MTHFD2L, MTHFS, MTMR1, MTMR10, MTMR6, MTMR9, MTNR1A, MTRES1, MTRF1L, MTTP, MTUS1, MTUS2, MTX1, MUC1, MUM1, MUS81, MVD, MXD1, MXD3, MXI1,
MXRA8, MYC, MYCBP2, MYCL, MYCN, MYD88, MYH11, MYH4, MYL12B, MYL6, MYL6B, MYLIP, MYLK4, MYNN, MYO10, MYO19, MYO1B, MYO1C, MYO1H, MYO3B, MYO5A, MYO5B, MYO7A, MYO9B, MYOCD,
MYOD1, MYOF, MYOG, MYOM3, MYOZ1, MYRF, N4BP2, N4BP2L2, NAA16, NAA20, NAA35, NAA50, NAAA, NABP2, NACC1, NADK, NAE1, NAGK, NAGPA, NALF2, NAPA, NAPRT, NARF, NAT14, NAT8,
NBEA, NBEAL1, NBEAL2, NBN, NCALD, NCAM2, NCAPD2, NCAPD3, NCBP3, NCEH1, NCF1, NCK1, NCKAP1, NCKIPSD, NCMAP, NCOA1, NCOA3, NCOA4, NCOA7, NCOR2, NDEL1, NDFIP2, NDOR1, NDRG1, NDRG3,
NDST1, NDUFA12, NDUFA13, NDUFA3, NDUFA6, NDUFAB1, NDUFAF2, NDUFAF3, NDUFAF4, NDUFAF6, NDUFB10, NDUFB7, NDUFC1, NDUFS2, NDUFS7, NDUFV1, NDUFV2, NEAT1, NECAB1, NECAB2, NECAP1, NECAP2, NECTIN1, NECTIN2, NEDD4L,
NEFH, NEIL1, NEK3, NEK4, NEK5, NEK7, NEK8, NEK9, NEMP1, NEMP2, NENF, NEO1, NES, NEU1, NEU3, NEURL1, NEURL1B, NEURL2, NEUROG2, NFATC1, NFE2, NFE2L1, NFIL3, NFKB2, NFKBIA,
NFKBIL1, NFX1, NFXL1, NGDN, NGFR, NHEJ1, NHERF4, NHLRC1, NHLRC2, NHP2, NHS, NIBAN3, NIFK, NIPAL1, NIPAL3, NIPBL, NIPSNAP2, NIT2, NKAIN2, NKAIN3, NKAIN4, NKD1, NKD2, NKIRAS2, NKPD1,
NKX2-2-AS1, NLE1, NLRP6, NLRX1, NME1, NME6, NME8, NMNAT1, NMUR1, NNAT, NNMT, NOB1, NOC3L, NOD1, NOG, NOL11, NOL4, NOL7, NOL9, NOMO1, NONO, NOP10, NOP14, NOP56, NOP9,
NOPCHAP1, NOTUM, NOVA2, NOX4, NOXO1, NPAS2, NPAS4, NPB, NPBWR1, NPC1, NPDC1, NPEPL1, NPFF, NPHP3, NPL, NPLOC4, NPM3, NPNT, NPPC, NPR1, NPR2, NPR3, NPTXR, NPY1R, NQO2,
NR1H3, NR1I2, NR2C1, NR2F2, NR6A1, NRARP, NRBF2, NRCAM, NREP, NRF1, NRG2, NRIP1, NRM, NRN1L, NRP1, NRTN, NRXN2, NSFL1C, NSG2, NSL1, NSMCE1, NSMCE4A, NSUN4, NSUN6, NT5C,
NT5C1A, NT5E, NT5M, NTAN1, NTF3, NTN5, NTNG1, NTRK1, NTRK2, NTS, NUB1, NUBP2, NUCB2, NUDCD1, NUDT1, NUDT12, NUDT17, NUDT19, NUDT2, NUDT5, NUDT7, NUDT8, NUF2, NUP107, NUP133,
NUP160, NUP210, NUP50, NUP62, NUP85, NUP88, NUPR1, NUPR2, NUS1, NWD1, NWD2, NXN, NXNL2, NXPE3, NXPE4, NXPH1, NXPH3, NYAP1, OASL, OAT, OCEL1, OCIAD1, OCM, OCRL, OCSTAMP,
ODAD4, ODC1, ODF2, ODR4, OGDH, OGFOD2, OGFR, OLFM2, OLFML2A, OLFML3, OLIG2, OMA1, OPA3, OPN5, OPRD1, OR2AG2, OR2C1, OR51M1, OR52N4, OR6S1, ORAI1, ORM1, ORMDL1, OSBP2, OSBPL3,
OSBPL6, OSBPL7, OSCAR, OSER1, OSGIN1, OSM, OTOS, OTUD1, OTUD3, OVCA2, OXCT1, OXLD1, OXNAD1, OXR1, OXSR1, OXT, OXTR, P2RX5, P2RY13, P2RY6, P3H1, P3H2, P3H3, P3H4, P4HA1,
PABPC4, PACRG, PACSIN2, PAFAH1B1, PAFAH1B2, PAFAH1B3, PAFAH2, PAGR1, PAICS, PAIP1, PAIP2, PAK1, PAK1IP1, PALM, PALS2, PANK1, PAPSS2, PAQR8, PARD3, PARK7, PARL, PARM1, PARP11, PARP3, PARP9,
PASK, PATZ1, PAWR, PAXBP1, PBRM1, PCBD1, PCBD2, PCBP2, PCCA, PCDH7, PCDH8, PCDHA10, PCDHA6, PCDHAC1, PCDHB17P, PCDHB3, PCDHB4, PCDHB8, PCDHGA1, PCDHGA10, PCDHGA11, PCDHGA12, PCDHGA2, PCDHGA3, PCDHGA5,
PCDHGA7, PCDHGA8, PCDHGA9, PCDHGB1, PCDHGB3, PCDHGB4, PCDHGB5, PCDHGB6, PCDHGB7, PCDHGC3, PCED1A, PCED1B, PCF11, PCGF1, PCGF2, PCID2, PCIF1, PCK1, PCNT, PCNX1, PCNX2, PCP4, PCSK5, PCSK6, PCSK7,
PCYOX1L, PCYT1A, PDCD2, PDCD2L, PDE1C, PDE4A, PDE5A, PDE7B, PDE8B, PDGFA, PDGFD, PDGFRA, PDGFRL, PDHB, PDIA3, PDIK1L, PDK2, PDLIM3, PDLIM5, PDLIM7, PDRG1, PDS5A, PDS5B, PDXDC1, PDXP,
PDZD7, PDZD9, PDZRN3, PEAK1, PEAR1, PECR, PEG10, PEG3, PENK, PER2, PERP, PEX1, PEX10, PEX11B, PEX26, PEX3, PEX5, PEX5L, PEX7, PFDN4, PFDN5, PFKFB1, PFKL, PFN3, PFN4,
PGA5, PGAM5, PGAP2, PGAP6, PGBD1, PGCKA1, PGGHG, PGK1, PGM3, PHACTR3, PHC2, PHETA1, PHF1, PHF11, PHF23, PHF8, PHIP, PHKG1, PHLDA1, PHLDB1, PHLDB2, PHLPP1, PHLPP2, PHOSPHO2, PHRF1,
PHTF2, PHYH, PHYKPL, PI4K2A, PI4K2B, PI4KB, PIAS1, PID1, PIDD1, PIERCE1, PIEZO1, PIGC, PIGL, PIGN, PIGO, PIGP, PIGQ, PIGT, PIGV, PIGW, PIGY, PIGZ, PIH1D1, PIK3AP1, PIK3C2B,
PIK3IP1, PIK3R1, PIK3R2, PIK3R5, PIKFYVE, PIM1, PIM2, PINK1, PINX1, PIP5K1B, PIP5K1C, PIP5KL1, PIPOX, PIR, PISD, PITHD1, PITPNC1, PITPNM1, PKD2, PKDREJ, PKIG, PKLR, PKM, PKNOX2, PKP4,
PLA2G1B, PLA2G4E, PLA2R1, PLAA, PLAAT3, PLBD2, PLCB1, PLCB3, PLCD3, PLCG1, PLCL1, PLCL2, PLD2, PLEC, PLEK2, PLEKHA2, PLEKHA3, PLEKHA5, PLEKHB1, PLEKHG1, PLEKHG2, PLEKHG3, PLEKHG4, PLEKHG5, PLEKHH2,
PLEKHH3, PLEKHO1, PLEKHO2, PLIN3, PLK2, PLK4, PLK5, PLPP2, PLPP3, PLPP5, PLPP6, PLRG1, PLS3, PLTP, PLXDC1, PLXDC2, PLXNA1, PLXNA2, PLXNA4, PLXNB2, PLXNC1, PLXND1, PM20D2, PMM1, PMPCB,
PMS1, PNISR, PNMA1, PNN, PNP, PNPLA3, PNPLA5, POC1A, POC1B, POGLUT2, POGLUT3, POLA2, POLD1, POLD2, POLE, POLE2, POLM, POLN, POLQ, POLR1D, POLR1F, POLR2C, POLR2F, POLR2H, POLR2I,
POLR2J, POLR2L, POLR3A, POLR3E, POLR3GL, POLR3H, POLRMT, POM121, POMC, POMK, POMT1, PON2, POP5, POP7, POU2AF3, POU2F1, POU2F2, PPA2, PPARA, PPARD, PPARG, PPAT, PPDPF, PPEF2, PPFIA3,
PPFIA4, PPFIBP2, PPID, PPIF, PPIL6, PPIP5K2, PPL, PPM1D, PPM1F, PPM1G, PPM1H, PPM1J, PPM1N, PPME1, PPOX, PPP1CA, PPP1CC, PPP1R10, PPP1R12B, PPP1R13L, PPP1R14A, PPP1R14B, PPP1R16B, PPP1R35, PPP1R3B,
PPP1R3C, PPP1R42, PPP1R7, PPP1R8, PPP1R9A, PPP1R9B, PPP2CB, PPP2R2A, PPP2R2D, PPP2R5B, PPP2R5E, PPP3R1, PPP4R1, PPP4R2, PPP4R3B, PPP5C, PPP6C, PPP6R1, PPP6R2, PPRC1, PPT2, PPTC7, PPY, PRADC1, PRAF2,
PRAG1, PRCP, PRDM1, PRDM16, PRDX1, PRDX4, PRDX5, PRELID1, PREP, PRICKLE1, PRIM2, PRIMA1, PRKAA1, PRKAA2, PRKAB1, PRKAG1, PRKAG2, PRKAG3, PRKAR2A, PRKCD, PRKCE, PRKCG, PRKCH, PRKCQ, PRKN,
PRLHR, PRMT1, PRMT2, PRMT2IP, PRMT3, PRMT9, PRND, PRODH2, PROM2, PRP4K, PRPF18, PRPF3, PRPF38B, PRPF39, PRPF4, PRPF40B, PRPH, PRPSAP1, PRR13, PRR23A, PRR5, PRRC2A, PRRC2B, PRRC2C, PRRG4,
PRSS23, PRSS41, PRSS48, PRSS50, PRSS56, PRSS57, PRSS8, PRUNE1, PRXL2C, PSIP1, PSMA1, PSMB4, PSMC3IP, PSMC4, PSMC6, PSMD1, PSMD11, PSMD6, PSMD7, PSMD8, PSMG2, PSMG3, PSORS1C2, PSTK, PTEN,
PTGDR2, PTGER4, PTGES2, PTGES3, PTGES3L, PTGFR, PTGR1, PTGR3, PTH2R, PTK2B, PTMA, PTMS, PTP4A1, PTP4A2, PTPN12, PTPN2, PTPN3, PTPN6, PTPN7, PTPN9, PTPRE, PTPRF, PTPRJ, PTPRK, PTPRM,
PTPRR, PTPRT, PTPRU, PTPRVP, PTS, PTTG1, PUF60, PURB, PVALB, PVR, PXDC1, PXMP2, PXN, PXYLP1, PYCARD, PYCR3, PYROXD1, QDPR, QNG1, QPCT, QSER1, QTGAL, QTRT1, QTRT2, R3HCC1,
R3HCC1L, R3HDM2, RAB11A, RAB11FIP4, RAB12, RAB13, RAB1A, RAB1B, RAB24, RAB27A, RAB29, RAB2B, RAB31, RAB32, RAB37, RAB3IP, RAB42, RAB4B, RAB5A, RAB5IF, RABAC1, RABGGTA, RABIF, RAC3, RACGAP1,
RAD51AP1, RAD51D, RADIL, RAE1, RAI1, RAI14, RALA, RALGAPA1, RALGAPB, RALGDS, RAMAC, RAMP1, RANBP17, RAPGEF1, RAPGEF3, RAPH1, RARB, RARS1, RASA3, RASAL1, RASAL2, RASD1, RASGEF1A, RASGEF1B, RASGEF1C,
RASGRP1, RASGRP2, RASIP1, RASL10A, RASL11A, RASL11B, RASSF10, RASSF3, RASSF5, RAVER2, RBAK, RBBP5, RBIS, RBL1, RBM12B, RBM14, RBM15B, RBM17, RBM22, RBM27, RBM28, RBM39, RBM45, RBM48, RBM4B,
RBP7, RBPJL, RBPMS, RCAN2, RCAN3, RCBTB1, RCC1, RCC2, RCOR1, RCOR2, RCOR3, RDH10, RDH11, RDH13, RDH14, REC114, RELCH, RELL2, RELT, RENBP, REPIN1, REPS1, RERE, RERG, RESF1,
RETREG1, RETREG2, RETREG3, RETSAT, REV1, REV3L, REX1BD, REXO1, RFC2, RFC3, RFC4, RFC5, RFFL, RFLNB, RFT1, RFTN1, RFWD3, RFX2, RFX7, RGCC, RGL1, RGL3, RGMA, RGS14, RGS20,
RGS3, RGS6, RGS9, RHBDD2, RHBDF2, RHBG, RHOB, RHOBTB1, RHOC, RHOF, RHOG, RHOQ, RHOT1, RHOT2, RHOU, RHOV, RHPN2, RILP, RIMKLA, RIN1, RIN2, RINL, RINT1, RIOX2, RIPK1,
RIPK4, RIPOR1, RIPOR3, RMC1, RMND5A, RMND5B, RMP64, RNASE4, RNASEL, RND2, RND3, RNF103, RNF11, RNF122, RNF126, RNF135, RNF139, RNF14, RNF141, RNF144A, RNF144B, RNF149, RNF150, RNF152, RNF169,
RNF170, RNF181, RNF185, RNF186, RNF207, RNF214, RNF215, RNF216, RNF34, RNF39, RNF41, RNF43, RNF6, RNF8, RNLS, RNPC3, RNPEPL1, RNPS1, RNU11, RO60, ROBO1, ROBO3, ROGDI, ROR1, ROR2,
RORA, RP2, RPAIN, RPGR, RPH3AL, RPL10, RPL10A, RPL11, RPL13A, RPL14, RPL18A, RPL23A, RPL24, RPL26, RPL27, RPL29, RPL3, RPL32, RPL34, RPL35, RPL36, RPL36A, RPL37, RPL38, RPL4,
RPL41, RPL5, RPL7, RPL7L1, RPLP0, RPP14, RPP21, RPP25, RPP25L, RPP30, RPRD1A, RPRM, RPS14, RPS15, RPS15A, RPS16, RPS17, RPS19, RPS20, RPS26, RPS29, RPS3A, RPS4X, RPS4Y2, RPS5,
RPS6KA1, RPS6KA3, RPS6KA5, RPUSD2, RRAGA, RRAGB, RRAS2, RRBP1, RRH, RRM2, RRP1, RRP7A, RRP9, RRS1, RSBN1, RSF1, RSPH6A, RTBDN, RTCA, RTKN2, RTL9, RTN2, RTN3, RTN4, RTN4R,
RTN4RL1, RTN4RL2, RUBCNL, RUFY2, RUFY4, RUMY1, RUNDC1, RUNX2, RUSC2, RUVBL2, RWDD2A, RWDD2B, RWDD3, RXFP3, RYBP, RYR1, RYR2, S100A1, S100A13, S100A14, S100A16, S100A6, S100A7A, S1PR2, SAA3P,
SAAL1, SACK1D, SACK1E, SACK1H, SAMD1, SAMD4A, SAMD4B, SAMD5, SAP18, SAP25, SAR1B, SARDH, SARS2, SAT1, SATB1, SAV1, SBDS, SBF1, SBK2, SCAF11, SCAF4, SCAF8, SCAI, SCAND1, SCAP,
SCAPER, SCARA5, SCARB1, SCARB2, SCARF2, SCARNA17, SCARNA2, SCGB1C1, SCGB3A1, SCMH1, SCN2A, SCN3A, SCN5A, SCN8A, SCNN1G, SCO1, SCO2, SCPEP1, SCRN2, SCT, SDAD1, SDC1, SDC2, SDF2L1, SDF4,
SDHAF2, SDHAF3, SDK1, SEC14L1, SEC14L2, SEC14L4, SEC14L5, SEC16A, SEC22A, SEC23A, SEC24B, SEC24C, SEC31B, SEC61B, SEC63, SECISBP2, SELENOI, SELENOM, SELENON, SELENOP, SEMA3D, SEMA3F, SEMA3G, SEMA4C, SEMA4G,
SEMA5A, SEMA5B, SEMA6A, SEMA6D, SENP3, SENP5, SEPHS2, SEPTIN2, SEPTIN7, SERINC3, SERPINA11, SERPINA3, SERPINB1, SERPINB6, SERPINB9, SERTAD1, SERTAD3, SESN3, SETBP1, SETD2, SETD5, SETD7, SETDB2, SETMAR, SF3A3,
SF3B1, SF3B2, SFN, SFPQ, SFR1, SFRP2, SFRP4, SFT2D2, SFXN2, SFXN3, SGCE, SGCZ, SGF29, SGMS1, SGO1, SGPL1, SGSM1, SGSM2, SH2B1, SH2D4B, SH3BP2, SH3BP5, SH3GL1, SH3GL2, SH3GLB1,
SH3GLB2, SH3KBP1, SH3PXD2A, SH3RF1, SH3RF3, SH3TC1, SHANK1, SHB, SHC4, SHCBP1, SHISA2, SHISAL2A, SHROOM1, SHROOM2, SIAH2, SIAH3, SIGLEC5, SIGMAR1, SIK1, SIK2, SIK3, SIMC1, SIPA1L1, SIRT7, SIX5,
SKI, SKIC8, SLAIN2, SLC10A2, SLC10A4, SLC12A3, SLC12A9, SLC13A2, SLC13A5, SLC16A1, SLC16A10, SLC16A11, SLC16A14, SLC16A9, SLC17A3, SLC17A7, SLC19A1, SLC1A4, SLC22A1, SLC22A23, SLC22A4, SLC22A7, SLC23A1, SLC24A4, SLC25A1,
SLC25A10, SLC25A15, SLC25A22, SLC25A23, SLC25A28, SLC25A33, SLC25A34, SLC25A35, SLC25A37, SLC25A38, SLC25A45, SLC25A47, SLC25A5, SLC26A2, SLC26A6, SLC27A4, SLC29A3, SLC2A1, SLC2A13, SLC2A4, SLC2A5, SLC30A1, SLC30A2, SLC30A4, SLC30A5,
SLC33A2, SLC34A2, SLC35A2, SLC35B1, SLC35B2, SLC35D2, SLC35E4, SLC35F1, SLC35F3, SLC35G2, SLC35G3, SLC36A1, SLC37A1, SLC37A2, SLC38A2, SLC38A7, SLC39A13, SLC39A4, SLC39A8, SLC39A9, SLC41A3, SLC43A2, SLC44A3, SLC44A4, SLC46A3,
SLC47A2, SLC48A1, SLC4A7, SLC4A8, SLC4A9, SLC50A1, SLC52A2, SLC52A3, SLC5A1, SLC5A11, SLC5A3, SLC5A5, SLC5A6, SLC60A2, SLC61A1, SLC66A1, SLC6A15, SLC6A17, SLC6A4, SLC6A6, SLC6A8, SLC75A1, SLC7A10, SLC7A2, SLC7A7,
SLC9A1, SLC9A4, SLCO2B1, SLCO3A1, SLCO5A1, SLFN12, SLIT3, SLITRK5, SLMAP, SLX1B, SLX9, SMAD3, SMAGP, SMAP1, SMAP2, SMARCA2, SMARCC2, SMARCD1, SMC3, SMC4, SMC5, SMCO1, SMG6, SMIM1, SMIM12,
SMIM13, SMIM14, SMIM15, SMIM20, SMIM22, SMIM5, SMIM8, SMOC1, SMPD2, SMPD4, SMPDL3A, SMPDL3B, SMTNL2, SMYD3, SNAI1, SNAI2, SNAI3, SNAP25, SNAPC2, SNAPC5, SNAPIN, SNCB, SNCG, SNED1, SNHG11,
SNHG12, SNHG3, SNHG5, SNHG7, SNHG8, SNORA16A, SNORA17A, SNORA17B, SNORA23, SNORA24, SNORA44, SNORA61, SNORA70, SNORA7A, SNORD110, SNORD19, SNORD1C, SNORD32A, SNORD33, SNORD34, SNORD35A, SNORD42A, SNORD42B, SNORD43, SNORD4A,
SNORD52, SNORD83B, SNORD89, SNORD93, SNORD99, SNPH, SNRNP25, SNRPD1, SNRPE, SNRPG, SNTB1, SNTG2, SNX11, SNX15, SNX16, SNX17, SNX18, SNX19, SNX21, SNX22, SNX24, SNX33, SOBP, SOCS1, SOCS2,
SOCS3, SON, SORBS3, SORCS2, SORCS3, SORL1, SORT1, SOS2, SOWAHA, SOWAHB, SOX11, SOX15, SOX6, SP1, SP2, SP3, SP5, SPAG1, SPAG6, SPAG7, SPAG9, SPART, SPATA13, SPATA20, SPATA2L,
SPATA33, SPATS2L, SPC24, SPCS1, SPEF2, SPG7, SPICE1, SPIN1, SPIN4, SPINT2, SPMAP1, SPMIP4, SPNS1, SPNS2, SPOCK1, SPOP, SPP1, SPR, SPRED1, SPRED2, SPRTN, SPRY1, SPRY4, SPRYD4, SPRYD7,
SPSB2, SPSB3, SPSB4, SPTBN4, SPTSSB, SPTY2D1, SQOR, SRA1, SRCIN1, SRD5A3, SREBF2, SRF, SRGAP1, SRGAP2, SRGAP3, SRP19, SRP68, SRP9, SRR, SRRM4, SRSF12, SRSF5, SRXN1, SSBP1, SSC5D,
SSH2, SSNA1, SSR4, SSTR4, ST3GAL1, ST3GAL4, ST3GAL5, ST6GAL1, ST6GALNAC4, ST6GALNAC6, ST7L, ST8SIA1, STAG1, STAG2, STARD10, STARD5, STAT5A, STAT6, STAU2, STEAP1, STIM1, STIM2, STIMATE, STK11, STK25,
STK32B, STK35, STK4, STK40, STOML1, STOML2, STOX1, STPG1, STRA13, STRA8, STT3B, STUM, STX11, STX16, STX3, STXBP3, STXBP4, SUCLA2, SUCLG1, SUDS3, SUFU, SULF2, SULT2B1, SUMO3, SUOX,
SUPT16H, SUPT3H, SUPT5H, SUSD4, SUSD6, SVIL, SWAP70, SWI5, SWSAP1, SYBU, SYCP3, SYMPK, SYN3, SYNE2, SYNGR1, SYNGR2, SYNGR4, SYNJ1, SYNJ2, SYNM, SYNPO2, SYPL1, SYS1, SYT12, SYT7,
SYT8, SYTL1, SYVN1, TAAR9, TAB1, TACC1, TACO1, TACSTD2, TADA2B, TAF10, TAF11, TAF15, TAF1C, TAF3, TAF5, TAF6L, TAFA2, TAFA3, TAFAZZIN, TAGLN, TAGLN2, TAL2, TAMM41, TANGO2, TANGO6,
TAP2, TAPBP, TARS3, TAS1R1, TASP1, TAT, TATDN2, TATDN3, TBC1D1, TBC1D10B, TBC1D10C, TBC1D14, TBC1D2, TBC1D21, TBC1D25, TBC1D4, TBC1D7, TBC1D9, TBC1D9B, TBCB, TBCC, TBCE, TBL1X, TBX10, TBX2,
TBX3, TBX6, TCAF2, TCAM1P, TCEA2, TCERG1, TCERG1L, TCF25, TCF7L1, TCHP, TCIM, TCP11, TCTN1, TCTN3, TDRD12, TDRKH, TDRP, TEC, TECPR1, TEDC1, TEKT4, TEKT5, TELO2, TEN1, TENM4,
TENT5A, TENT5B, TERT, TESK2, TESMIN, TET1, TEX2, TEX22, TEX261, TEX264, TF, TFAP2A, TFAP2C, TFAP4, TFCP2L1, TFDP2, TFEB, TGFA, TGFB1, TGFB1I1, TGFB3, TGFBR1, TGFBR3, TGIF1, TGM1,
TGM2, THAP11, THAP12, THAP2, THAP7, THBD, THBS1, THBS3, THCYTX, THEM6, THNSL2, THRA, THRAP3, THRB, THUMPD1, THUMPD2, TIGD2, TIMCC, TIMELESS, TIMM21, TIMM22, TIMM8A, TIMP2, TINF2, TIPARP,
TIPE2, TIRAP, TJP2, TJP3, TK1, TKFC, TLCD1, TLCD2, TLE1, TLE3, TLK1, TLL1, TLR1, TLR2, TLR3, TM2D2, TM4SF5, TM7SF2, TM7SF3, TM9SF2, TMBIM1, TMBIM4, TMC4, TMC5, TMC6,
TMC7, TMC8, TMCC1, TMCC2, TMCC3, TMCO4, TMED2, TMED3, TMED4, TMED5, TMED7, TMEFF2, TMEM101, TMEM102, TMEM106C, TMEM109, TMEM11, TMEM121, TMEM123, TMEM126A, TMEM127, TMEM131L, TMEM134, TMEM138, TMEM141,
TMEM143, TMEM147, TMEM14A, TMEM150A, TMEM151B, TMEM158, TMEM163, TMEM167B, TMEM169, TMEM17, TMEM170A, TMEM171, TMEM176A, TMEM176B, TMEM184A, TMEM191C, TMEM198, TMEM198B, TMEM200A, TMEM201, TMEM203, TMEM204, TMEM208, TMEM220, TMEM229B,
TMEM232, TMEM238, TMEM242, TMEM247, TMEM25, TMEM250, TMEM258, TMEM260, TMEM263, TMEM267, TMEM268, TMEM270, TMEM278, TMEM38B, TMEM41B, TMEM44, TMEM45B, TMEM50A, TMEM51, TMEM60, TMEM62, TMEM65, TMEM67, TMEM82, TMEM87B,
TMEM9, TMEM92, TMEM94, TMEM95, TMEM98, TMOD1, TMOD4, TMPO, TMPPE, TMPRSS6, TMPRSS9, TMTC2, TMUB2, TMX2, TNFAIP3, TNFRSF11A, TNFRSF11B, TNFRSF18, TNFRSF21, TNFSF12, TNK2, TNNI2, TNNI3, TNNT2, TNNT3,
TNR, TNRC6B, TNS1, TNS2, TNS3, TOGARAM2, TOM1L2, TOMM20L, TOMM22, TOMM40L, TOMM5, TONSL, TOP1MT, TOP3B, TOR1AIP1, TOR1AIP2, TOR1B, TOR2A, TOX, TOX4, TP53, TP53BP2, TP53I11, TP53INP1, TP53INP2,
TP53RK, TPBGL, TPCN1, TPCN2, TPD52L1, TPD52L2, TPGS1, TPGS2, TPH2, TPM1, TPMT, TPPP3, TPR, TPRG1L, TPRKB, TPT1, TRA2B, TRABD2B, TRAF3, TRAF5, TRAF6, TRAF7, TRAM1, TRAM2, TRAPPC2L,
TRAPPC3, TRAPPC3L, TRAPPC5, TRAPPC6B, TREX1, TRIB1, TRIB2, TRIB3, TRIM14, TRIM2, TRIM26, TRIM31, TRIM35, TRIM46, TRIM50, TRIM6-TRIM34, TRIM65, TRIM69, TRIM8, TRIO, TRIP10, TRIP4, TRIP6, TRMO, TRMT1,
TRMT10A, TRMT112, TRMT6, TRMU, TRPC1, TRPC3, TRPC4, TRPC4AP, TRPM5, TRPV2, TRRAP, TSC1, TSC22D1, TSC22D2, TSC22D3, TSEN2, TSEN54, TSFM, TSHR, TSHZ1, TSKU, TSLIG3A, TSLIG3B, TSLIG3C, TSPAN1,
TSPAN10, TSPAN12, TSPAN13, TSPAN18, TSPAN4, TSPAN6, TSPAN9, TSPOAP1, TSPYL1, TSR1, TSR2, TSSK3, TSSK6, TSTD3P, TTC12, TTC14, TTC17, TTC19, TTC21B, TTC3, TTC32, TTC33, TTC34, TTC39B, TTC39C,
TTC5, TTC7A, TTC7B, TTC9B, TTLL13, TTLL4, TTLL6, TTPAL, TTYH1, TUBA1A, TUBA1B, TUBA3E, TUBA4A, TUBB, TUBB2A, TUBB4B, TUBG1, TUFM, TUT4, TWSG1, TXLNB, TXNDC9, TXNIP, TXNRD2, TXNRD3,
TYK2, TYMS, TYRO3, TYSND1, TYW3, U2AF2, UACA, UAP1, UBA2, UBALD1, UBAP1L, UBC, UBE2C, UBE2D1, UBE2D2, UBE2E3, UBE2F, UBE2I, UBE2K, UBE2L6, UBE2O, UBE2Q1, UBE2QL1, UBE2T, UBE3A,
UBE3C, UBE3D, UBE4A, UBL3, UBL4A, UBOX5, UBQLN4, UBR2, UBR3, UBR5, UBR7, UBTD1, UBTF, UBXN2A, UBXN6, UCHL3, UCHL5, UCK1, UCKL1, UFC1, UFL1, UFSP1, UFSP2, UGGT2, UGT1A5,
UGT2A3, UGT2B10, UGT3A2, UIMC1, ULK2, ULK3, UNC13D, UNC45A, UNC5B, UNC5C, UNC5CL, UPB1, UPF3A, UPK1A, UPK2, UQCC2, UQCC4, UQCC5, UQCR11, UQCRB, UQCRC2, UQCRH, URAD, URGCP, UROD,
USB1, USF1, USF2, USF3, USH1G, USP2, USP20, USP22, USP27X, USP29, USP42, USP43, USP47, USP50, USP51, USP9X, UST, UTP14C, UTP18, UTP25, UTP3, UTP6, UTY, UVSSA, VAMP4,
VAMP5, VAMP8, VARS2, VAT1, VAV2, VEGFA, VEGFC, VEPH1, VEZT, VGLL4, VILL, VIM, VIPAS39, VIPR1, VKORC1, VLDLR, VMO1, VPREB1, VPS16, VPS25, VPS26A, VPS26B, VPS35L, VPS36, VPS37D,
VPS4A, VPS50, VPS9D1, VRK2, VSIR, VSNL1, VSTM2L, VSTM5, VTA1, VTI1A, VTI1B, VWA3A, VWA8, VWCE, WASF1, WASF3, WBP11, WBP2, WDFY2, WDFY3, WDR18, WDR25, WDR33, WDR37, WDR38,
WDR41, WDR45B, WDR5, WDR70, WDR77, WDR81, WDR89, WFDC12, WFDC2, WFDC9, WFIKKN1, WHAMM, WIF1, WIPF2, WIPI1, WNK1, WNT1, WNT11, WNT5A, WNT7A, WNT7B, WNT9A, WRAP53, WSB2, WSCD1,
WWC1, WWC2, WWOX, WWTR1, XBP1, XDH, XKR6, XKR8, XPO1, XRCC5, XTBD1, XXYLT1, XYLB, YAE1, YARS2, YBEY, YBX2, YDJC, YEATS4, YIF1A, YIPF1, YIPF6, YJU2, YJU2B, YKT6,
YLPM1, YPEL3, YPEL5, YTHDC2, YTHDF2, YTHDF3, YWHAG, YWHAH, ZAR1L, ZBED3, ZBP1, ZBTB10, ZBTB16, ZBTB2, ZBTB33, ZBTB34, ZBTB39, ZBTB41, ZBTB42, ZBTB45, ZBTB48, ZBTB7B, ZBTB7C, ZBTB8A, ZC2HC1A,
ZC2HC1C, ZC3H10, ZC3H12B, ZC3H12C, ZC3H12D, ZC3H14, ZC3H15, ZC3H3, ZC3H7A, ZCCHC13, ZCCHC4, ZCCHC9, ZCWPW1, ZDHHC1, ZDHHC18, ZDHHC2, ZDHHC6, ZEB2, ZFC3H1, ZFP2, ZFP36, ZFP36L2, ZFP41, ZFP64, ZFP90,
ZFP91, ZFR, ZFR2, ZFTA, ZFTRAF1, ZFX, ZHX1, ZHX2, ZMIZ1, ZMYM2, ZMYM3, ZMYM5, ZMYND10, ZMYND8, ZNF12, ZNF142, ZNF189, ZNF202, ZNF208, ZNF212, ZNF219, ZNF236, ZNF24, ZNF248, ZNF250,
ZNF251, ZNF253, ZNF274, ZNF276, ZNF280B, ZNF281, ZNF282, ZNF3, ZNF319, ZNF32, ZNF335, ZNF341, ZNF385A, ZNF398, ZNF416, ZNF420, ZNF423, ZNF444, ZNF462, ZNF503, ZNF536, ZNF560, ZNF563, ZNF566, ZNF592,
ZNF593, ZNF595, ZNF598, ZNF638, ZNF639, ZNF648, ZNF687, ZNF688, ZNF692, ZNF697, ZNF703, ZNF704, ZNF710, ZNF729, ZNF746, ZNF750, ZNF761, ZNF764, ZNF777, ZNF786, ZNF821, ZNG1A, ZNRF1, ZNRF2, ZPBP,
ZPBP2, ZPR1, ZSCAN18, ZSWIM5, ZSWIM6, ZSWIM7, ZWILCH, ZYX, ZZZ3
